GSK-2485852
Homo sapiens, Probes & Drugs

Targets (4):
- CYP2C9 (cytochrome P450 family 2 subfamily C member 9): biochemical pActivity 5.31
- CYP2C19 (cytochrome P450 family 2 subfamily C member 19): biochemical pActivity 4.75
- NS5B: biochemical pActivity 6.89
- CYP3A4 (cytochrome P450 family 3 subfamily A member 4): biochemical pActivity 4.85
